Organism: Homo sapiens
Source: Gene Ontology annotations
Aspect: biological process
Further genes annotated only to more specific terms: 1317
Evidence codes: IDA direct assay; IEA electronic annotation

Genes annotated directly (2):
- FCN3 (ficolin 3): involved in, IDA (has input UniProtKB:P06821) PMID:22851708
- INPP5K (inositol polyphosphate-5-phosphatase K): involved in, IEA

GO term: negative regulation of RNA biosynthetic process
Any process that stops, prevents or reduces the frequency, rate or extent of RNA biosynthetic process.
Identifier: GO:1902679
Synonyms: down regulation of RNA anabolism; down regulation of RNA biosynthesis; down regulation of RNA biosynthetic process; down regulation of RNA formation; down regulation of RNA synthesis; down-regulation of RNA anabolism
Parent terms: is a negative regulation of macromolecule biosynthetic process; is a negative regulation of RNA metabolic process; is a regulation of RNA biosynthetic process
Regulates: negatively regulates RNA biosynthetic process
Child terms with annotated genes: negative regulation of single stranded viral RNA replication via double stranded DNA intermediate (10); negative regulation of DNA-templated transcription (1310)
